Set: PMC7887593-ADVS-8-2003526-s002.xlsx-LCM AR Vs BR-Gene Name AR
Species: Homo sapiens
Database: Enrichr library Rummagene transcription factors
Study: PMC7887593
Set type: gene sets mined from supplementary tables of open-access papers
Resource: https://rummagene.com/

Genes (462):
AADAC ABAT ABCD1 ABCD3 ABHD14B ABHD6 ACAA1 ACAA2 ACAD11 ACADM ACADS ACADSB ACADVL ACAT1 ACE ACO1 ACO2 ACOT1 ACOT2 ACOT7 ACOX1 ACSF2 ACSL5 ACSS1 ACY1
ADA ADH4 ADSS2 AHCYL1 AIFM1 AK2 AKR1A1 AKR1B10 AKR1B15 AKR7A2 AKR7A3 AKR7L ALDH1A1 ALDH3A2 ALDH7A1 ALDH9A1 ALDOA ALDOB ALDOC ALPG ALPI ALPP ANK3 ANO10 ANXA1
ANXA13 ANXA6 AP1M2 APOA4 APOB APOC3 APPL2 ATP1A1 ATP5PB ATP5PO BDH2 BOLA2 BOLA2B BPHL BPNT1 BTF3 BZW2 CACYBP CASP1 CAT CBR1 CBR3 CCAR2 CCDC124 CCT4
CCT5 CDH17 CDHR5 CES2 CHD4 CKAP4 CMBL CMPK1 CNOT1 CORO1A CPS1 CPT1A CPT2 CRAT CROT CRYL1 CRYZ CSDE1 CSK CTSS CYB5A CYP27A1 CYP2C18 CYP2C19 CYP2C9
CYP3A5 CYP4F3 DDAH1 DDX21 DDX39A DDX3X DECR1 DEFA5 DGAT1 DGKA DHRS7 DLST DNAJC11 DPYSL2 DUT ECH1 ECHDC2 ECHS1 ECI1 ECPAS EEF1D EEF1G EEF2 EHHADH EIF2A
EIF3C EIF3CL EIF3F EIF3I EIF3L EIF4A1 EIF4A3 EIF4H ELAVL1 ENTPD5 EPB41L3 EPHX1 EPHX2 EPS8L2 ESPN ESYT1 ETF1 ETFA ETFB ETFDH FABP1 FABP2 FAH FAHD1 FAHD2A
FAHD2B FAM3D FASN FAU FBP1 FDX1 FH FKBP11 FMO5 G3BP1 GALK1 GALM GALT GART GBF1 GCHFR GCN1 GDA GFUS GGACT GLG1 GLO1 GLOD4 GLUD1 GLUD2
GMPPB GOLM1 GPD1 GPT GSR GSTA1 GSTA2 GSTA3 GSTA5 GSTK1 HACL1 HADH HADHA HADHB HAGH HDHD3 HEBP1 HEPH HID1 HMGCS2 HMOX1 HNRNPDL HNRNPF HNRNPH1 HNRNPR
HSD17B2 HSD17B4 HSDL2 HSP90AA1 HSP90AA4P HSP90AB1 HSP90AB3P HSPA8 HSPH1 HYOU1 IARS1 IDH1 IDNK ILF2 ILK IMPDH2 IPO5 IQGAP1 IQGAP2 ITGA6 ITGB4 KHK KLC4 KPNB1 LAMTOR1
LBR LCP1 LDHB LETM1 LGALS3BP LGALS9 LGALS9B LGALS9C LHPP LIPA LMNB1 LPCAT3 LYN MAGOH MAGOHB MAOA MAOB MAPK3 MBOAT7 MCM2 MCM3 MCM4 MCM5 MCM6 MCM7
ME1 MOGAT2 MPP1 MPST MRPL13 MRPL4 MSN MTARC2 MTCH2 MTHFD1 MTTP MVP NACA NAP1L1 NDRG1 NDUFA2 NDUFS1 NECTIN2 NOP2 OAT OGDH OTC P4HB PABPC1 PABPC3
PAICS PARP1 PBLD PCBP1 PCK1 PCK2 PCNA PDIA6 PDK3 PDLIM2 PDLIM5 PDXP PEBP1 PECR PEPD PFDN1 PFDN2 PFKFB2 PFN1 PGRMC2 PIGR PKLR PLA2G12B PLGRKT PLIN3
POF1B POR PRDX1 PRG2 PRKDC PRPF8 PSMA1 PSMA4 PSMC2 PSMD2 PTER PTGR1 RAC2 RACK1 RAN RBM3 RBM39 RBMX RBP2 RCC2 REEP6 RIDA RMDN3 RNF213 RNPEP
RPL10A RPL11 RPL12 RPL13 RPL13A RPL14 RPL21 RPL23A RPL24 RPL27A RPL28 RPL3 RPL30 RPL35A RPL4 RPL5 RPL6 RPL7 RPLP0 RPLP0P6 RPS13 RPS14 RPS16 RPS19 RPS20
RPS21 RPS28 RPS3A RPS4X RPS5 RPS6 RPS8 RPS9 RPSA RPSA2 RUVBL2 S100A4 S100A9 SACM1L SAR1B SCIN SCP2 SDHA SDHB SEC23A SEC24D SELENBP1 SFXN1 SFXN3 SHMT1
SHMT2 SKP1 SLC25A1 SLC25A15 SLC25A20 SLC25A3 SLC27A4 SLC2A2 SLC2A5 SLC5A1 SMIM20 SMIM24 SMPD3 SMS SND1 SNRPA SNRPD3 SNW1 SORD SPTLC2 SRRM2 SRSF2 SSR4 SSRP1 STAT1
STAT3 STIP1 SUCLA2 SUCLG2 SULT1A1 SULT1A2 SULT1A3 SULT1A4 SULT1B1 SULT2A1 SURF4 SYNCRIP TAP1 TAP2 TAPBP TBL1XR1 TBL2 TCERG1 TFG TFRC TGM2 TIMM13 TIMM8B TKFC TLN1
TMED3 TMEM256 TMPO TMSB10 TPI1 TPM4 TREH TRIM3 TST TTC38 TUBA1A TUBB TUBG1 TUFM TXNDC5 UBA5 UBAP2L UBE2D3 UGT1A1 UGT2A3 UGT2B10 UGT2B11 UGT2B15 UGT2B17 UGT2B28
UGT2B4 UGT2B7 UQCR10 UQCRC2 USP10 VARS1 VDAC1 VIL1 VIM WARS1 XRCC6 ZC3HAV1
